Organism: Homo sapiens
Source: miEAA, miRPathDB GO Biological process mature

microRNAs (4):
- hsa-let-7e-3p
- hsa-miR-149-5p
- hsa-miR-30a-5p
- hsa-miR-615-3p

microRNA set: transcription-coupled nucleotide-excision repair
